# regulation of Wnt signaling pathway

Organism: Bos taurus
Source: Gene Ontology annotations
Aspect: biological process
Evidence codes: IBA biological aspect of ancestor; ISS sequence or structural similarity

Any process that modulates the frequency, rate or extent of the activity of the Wnt signal transduction pathway.

Genes annotated directly (4):
- GSKIP (GSK3B interacting protein): involved in, ISS; IBA
- SNX3 (sorting nexin 3): involved in, ISS
- STK11 (serine/threonine kinase 11): involved in, IBA
- TMEM237 (transmembrane protein 237): involved in, ISS

Further genes annotated to more specific terms (177):
RSPO1 SFRP5 GPC3 PPP2CA ZNRF3 INVS TNKS2 TMEM88 SDHAF2 RUVBL1 DKK4 ATP6AP2 TMEM278 EGFR FZD9 VCP A0AAF6ZDH4 RSPO4 TERT HSP90B1 DRAXIN LRP4 SNAI2 TLE5 SFRP4
PTK7 BTRC MAD2L2 SHISA2 NOTUM UBAC2 UBR5 TMEM9 ALPK2 PFDN5 FERMT1 PTPRU SOX17 AXIN2 CSNK1G1 SULF1 VGLL4 AMER1 RECK NKD2 A0A3Q1MI36 PSEN1 DIXDC1 APOE DKK3
CBY1 AMFR PPM1N TMEM64 LIMD1 DACT3 C17H12orf43 CCNYL1 DKK2 TRABD2B CYLD GID8 GSK3A GNAQ PPM1B CTNND2 LOC613515 CSNK1A1 TLE3 SHISA6 NPHP3 LRRK2 HHEX SOSTDC1 FZD6
TRPM4 KANK1 AXIN1 TLE2 NKD1 LATS2 MEST GLI3 GRB10 TMEM132A FZD7 TMEM198 CSNK1B PRICKLE1 SMARCA4 SALL1 CTNNBIP1 TMEM170B F1MHU6 NLK STK3 MESP1 HIC1 TGFB1 APCDD1L
CHD8 LOC512869 COL1A1 LRRK1 NHERF1 RUVBL2 JADE1 OTUD5 SCEL JRK CDC73 A0AAA9SKG6 LGR4 FRAT1 RSPO2 RACK1 USP47 CCN4 CSNK1G3 KCTD1 RNF146 DKK1 TMEM198B ZEB2 NPHP4
APCDD1 AMER3 F1MH28 CDON NXN SOX10 GREM1 TMEM131L LOC100138998 DAB2IP WNK1 CCDC134 PLEKHA4 CSNK2A1 NRARP WNT5A RNF43 SOST PPM1A ILK DACT1 ZRANB1 GSK3B APC CAV1
HDAC1 RSPO3 RNF220 TNKS CRBN RNF146A CSNK1D LGR6 STK4 WWOX SULF2 SPEF1 BAMBI MESD APC2 RNF14 FRZB LGR5 LZTS2 WDR48 OTULIN PTPRO ATP6V1C2 TPBG LATS1
RNF215 TPBGL

Identifier: GO:0030111
Synonyms: regulation of frizzled signaling pathway; regulation of frizzled signalling pathway; regulation of Wnt receptor signaling pathway; regulation of Wnt receptor signalling pathway; regulation of Wnt-activated signaling pathway
Parent terms: is a regulation of signal transduction
Regulates: regulates Wnt signaling pathway
Child terms with annotated genes: positive regulation of Wnt signaling pathway (71); negative regulation of Wnt signaling pathway (102); regulation of canonical Wnt signaling pathway (139); regulation of non-canonical Wnt signaling pathway (12)
